Organism: Mus musculus
Source: Gene Ontology annotations
Aspect: molecular function
Evidence codes: EXP inferred from experiment; IBA biological aspect of ancestor; IDA direct assay; IEA electronic annotation; IMP mutant phenotype; ISO sequence orthology

Genes annotated directly (7):
- Cers1 (ceramide synthase 1): enables, IDA PMID:16951403; IDA PMID:17977534; IEA; IBA; 1 more
- Cers2 (ceramide synthase 2): enables, IDA PMID:15823095; IDA PMID:23275342; IDA PMID:38961186; IEA; 2 more
- Cers3 (ceramide synthase 3): enables, IDA PMID:16753040; IDA PMID:22038835; IEA; IBA; 1 more
- Cers4 (ceramide synthase 4): enables, EXP PMID:12912983; IDA PMID:15823095; IEA; IBA; 1 more
- Cers5 (ceramide synthase 5): enables, EXP PMID:12912983; IDA PMID:16100120; IDA PMID:17609214; IDA PMID:17977534; 4 more
- Cers6 (ceramide synthase 6): enables, IDA PMID:15823095; IMP PMID:23760501; IEA; IBA; 1 more
- Tlcd3b (TLC domain containing 3B): enables, IDA PMID:22154806; IBA; IEA

GO term: sphingosine N-acyltransferase activity
Catalysis of the reaction: acyl-CoA + sphingosine = CoA + N-acylsphingosine.
Identifier: GO:0050291
Synonyms: ceramide synthase activity; dihydroceramide synthase activity
Parent terms: is a acyltransferase activity, transferring groups other than amino-acyl groups
